# phenytoin pharmacodynamics pathway

Organism: Rattus norvegicus
Source: Rat Genome Database Pathway Ontology annotations
Evidence codes: ISO sequence orthology

The pathway of phenytoin-target interaction and of the biochemical or physiological responses to drug. The drug is used as an anti-seizure medication and also for certain heart arrhythmias. Genetic variations can cause differences in the response of the organism to the drug.

Genes annotated directly: ISO from SMPDB (80):
Kcnh2, Cyp1a2, Cyp3a2, Cyp2e1, Hyou1, Erp29, Calm1, Kcnd3, Kcne2, Ppib, Atp1a4, Sntb2, Tnnc1, Tnnt2, Kcnj2, Prkar1a, Atp1a1, Agtr1a, Cacna1h, Atp1a3, Kcnk1, Kcne1, Cacna2d2, Prkaca, Kcna5,
Pdia2, Ugt1a6a, Plcb1, Atp2a2, Kcnj8, Cacnb1, Mylk, Dlg1, Tnnt3, Kcnj4, Ephx1, Ugt1a9, Sdf2l1, Atp1a2, Tnni2, Chrm2, Abcc9, Atp1b4, Kcnip2, Comt, Ugt1a1, Ryr2, Itpr1, Tnnc2, Sntb1,
Tnni1, Nqo1, Kcnj11, Tpm2, Kcnq1, Scn5a, Pdia4, Hspa5, Cacna1g, Hcn4, Atp1b2, Pdia6, Fxyd2, Tpm1, Snta1, Atp1b1, Cacna1c, Cyp2c6, Kcnj3, Tnnt1, Atp1b3, Tnni3, Hsp90b1, Slc8a1, Dnajb11,
Abcc8, Kcnj5, Pln, Adrb1, Ugt1a5

Identifier: PW:0002335
Parent terms: is a phenytoin drug pathway
